# membranous glomerulonephritis

Organism: Xenopus tropicalis
Source: Alliance of Genome Resources disease annotations
Evidence codes: IEA electronic annotation

A type of glomerulonephritis that is characterized by the accumulation of immune deposits (COMPLEMENT MEMBRANE ATTACK COMPLEX) on the outer aspect of the GLOMERULAR BASEMENT MEMBRANE. It progresses from subepithelial dense deposits, to basement membrane reaction and eventual thickening of the basement membrane.

Associated genes (34):
- cdkn1b (cyclin-dependent kinase inhibitor 1B (p27, Kip1)): marker via orthology, IEA based on Cdkn1b (Rno)
- LOC100492134 (complement C3): implicated via orthology, IEA based on C3 (Rno)
- tbxas1 (thromboxane A synthase 1): implicated via orthology, IEA based on Tbxas1 (Rno)
- cfhr5 (complement factor H related 5): marker via orthology, IEA based on Cfh (Rno)
- LOC105946938 (interleukin-1 beta-like): implicated via orthology, IEA based on Il1b (Rno)
- mme (membrane metalloendopeptidase): implicated via orthology, IEA based on MME (Hsa)
- LOC108646250 (complement C3): implicated via orthology, IEA based on C3 (Rno)
- rhoc (ras homolog family member C): implicated via orthology, IEA based on Rhoa (Rno)
- nqo1 (NAD(P)H dehydrogenase, quinone 1): implicated via orthology, IEA based on Nqo1 (Rno)
- nphs2 (NPHS2 podocin): implicated via orthology, IEA based on Nphs2 (Rno)
- sparc (secreted protein, acidic, cysteine-rich (osteonectin)): marker via orthology, IEA based on Sparc (Rno)
- LOC100491968 (complement C3): implicated via orthology, IEA based on C3 (Rno)
- npnt (nephronectin): implicated via orthology, IEA based on npnta (Dre)
- tf (transferrin): marker via orthology, IEA based on TF (Hsa)
- LOC100497914 (complement C3): implicated via orthology, IEA based on C3 (Rno)
- cfh (complement factor H): marker via orthology, IEA based on Cfh (Rno)
- cd40 (CD40 molecule, TNF receptor superfamily member 5): implicated via orthology, IEA based on Cd40 (Rno)
- abca1 (ATP binding cassette subfamily A member 1): marker via orthology, IEA based on Abca1 (Rno)
- LOC101734099 (complement C3): implicated via orthology, IEA based on C3 (Rno)
- rhoa.2 (ras homolog gene family, member A, gene 2): implicated via orthology, IEA based on Rhoa (Rno)
- mhc2-daa (major histocompatibility complex, class II, DA alpha): implicated via orthology, IEA based on HLA-DQA1 (Hsa)
- il1b (interleukin 1 beta): implicated via orthology, IEA based on Il1b (Rno)
- lrp2 (LDL receptor related protein 2): marker via orthology, IEA based on Lrp2 (Rno)
- cfb (complement factor B): implicated via orthology, IEA based on CFB (Hsa)
- c3 (complement C3): implicated via orthology, IEA based on C3 (Rno)
- LOC100492966 (A.superbus venom factor 1): implicated via orthology, IEA based on C3 (Rno)
- shh (sonic hedgehog): marker via orthology, IEA based on SHH (Hsa)
- ptpru (protein tyrosine phosphatase receptor type U): marker via orthology, IEA based on Ptpru (Rno)
- nphs1 (NPHS1 nephrin): marker via orthology, IEA based on Nphs1 (Rno)
- LOC100497762 (complement C3): implicated via orthology, IEA based on C3 (Rno)
- ptger3 (prostaglandin E receptor 3): marker via orthology, IEA based on Ptger3 (Rno)
- mmp9.2 (matrix metallopeptidase 9 gene 2): marker via orthology, IEA based on Mmp9 (Rno)
- a2mb (alpha-2-macroglobulin B): marker via orthology, IEA based on A2m (Rno)
- lrpap1 (LDL receptor related protein associated protein 1): implicated via orthology, IEA based on Lrpap1 (Rno)

Identifier: DOID:10976
Synonyms: congenital membranous nephropathy due to fetomaternal anti-neutral endopeptidase alloimmunization; Extramembranous Glomerulopathy; Heymann Nephritis; idiopathic membranous glomerulonephritides; Idiopathic Membranous Glomerulonephritis; Idiopathic Membranous Nephropathy
Parent terms: is a glomerulonephritis; is a autoimmune disease
